Organism: Arabidopsis thaliana
Source: AGRIS AtRegNet

Confirmed direct targets, PMID 23825216 (1):
HAK5

Transcription factor: AT3G61950
